Organism: Drosophila melanogaster
Source: FlyBase phenotype annotations (phenotypic class, or the anatomical structure affected)
Aspect: phenotypic class

Genes whose perturbation gives this phenotype (27):
- pum (pumilio): pum<06897> (third instar larval stage) PMID:10471709
- Drp1 (Dynamin related protein 1): Drp1<KG03815> (oogenesis, somatic clone) PMID:38345270
- Nprl2 (Nitrogen permease regulator-like 2): Nprl2<1> (oogenesis, somatic clone) PMID:27672113
- Asx (Additional sex combs): Asx<xen-72-3> (recessive, somatic clone) PMID:19956620
- Pka-C1 (Protein kinase, cAMP-dependent, catalytic subunit 1): Pka-C1<H2> (embryonic stage) PMID:34382936
- mTor (mechanistic Target of rapamycin): mTor<ΔP> PMID:15296714
- Rme-8 (Receptor mediated endocytosis 8): Rme-8<A9> (somatic clone) PMID:15051737
- Rheb (Ras homolog enriched in brain): Rheb<AV4> (somatic clone) PMID:12893813
- Akt (Akt kinase): Akt<1> (recessive, somatic clone) PMID:10962553
- RanBPM (Ran-binding protein M): RanBPM<ΔN> PMID:18762575
- kel (kelch): kel<DE1> (adult stage, female) PMID:26384358
- Axn (Axin): Axn<127> (larval stage) PMID:28827348
- yki (yorkie): yki<B5> (somatic clone) PMID:16949821
- bowl (brother of odd with entrails limited): bowl<1> (embryonic stage) PMID:11784087
- nero (nero): nero<1> (somatic clone) PMID:19546244
- Nprl3 (Nitrogen permease regulator-like 3): Nprl3<1> (oogenesis, somatic clone) PMID:27672113
- drm (drumstick): drm<1> (embryonic stage) PMID:11784087
- SMC3 (Structural maintenance of chromosomes 3): SMC3<1> (somatic clone) PMID:22563761
- Rab5 (Rab5): Rab5<2> (somatic clone, third instar larval stage) PMID:27559127
- dco (discs overgrown): dco<j3B9> (somatic clone) PMID:16824922
- Acf (ATP-dependent chromatin assembly factor large subunit): Acf<1> PMID:26851213
- abd-A (abdominal A): abd-A<MX1> (embryonic stage) PMID:26983369
- mir-bft (bereft): mir-bft<Δ263a> (adult stage) PMID:28017617
- InR (Insulin-like receptor): InR<93Dj-4> (dominant, prepupal stage) PMID:23022298; InR<E19> (dominant, prepupal stage) PMID:23022298
- foi (fear-of-intimacy): foi<C887> (embryonic stage, recessive) PMID:27068109; foi<C153> (embryonic stage) PMID:27068109
- Rnb (R and B): Rnb<f04616> (adult stage) PMID:28592698; Rnb<f05400> (adult stage) PMID:28592698
- borr (borealin-related): borr<E133> (larval stage, somatic clone) PMID:16224046

Further genes annotated to more specific terms (191):
Ssrp Hr96 Dis3l2 DCP2 mi scny RpL5 MTPAP bun 2L3547 lilli l(3)Me10 DnaJ-1 Tace Zif ttm50 2L2416 Torsin Tre1 Pi3K92E gbb 2L3500 LTV1 2L3651 pit
Egfr 2L1554 Mnt ct RpL38 2L3311 2L4081 2L2953 tsl 2L2572 tum lz Ras85D gig 2L0944 wg CycG shep slmb bor Dr tn 2L4744 Sk2 wts
smog Nipped-B Whamy hppy 2L2526 pHCl-2 hts Sdr mod lt Tom40 CycA Sox100B 2L3948 Cdc42 amz Sgsf vap Mlf AspRS Inx2 AMPKalpha trol lic Myb
2L2648 Atg9 path Nct Arts DAAM Dora osi Iml1 chem 2L3908 ex stg Polr1B put GPHR Lk6 Mer wcy myo Myc Hcf aurB Pdk1 Ns3
Hph blw dally Lnk Rx Ubx ato Pis 2L2269 2L3937 RabX1 2L3918 p53 kdn Dlg5 kud Shmt S6k pix CycE E2f1 PIP4K klu CycD Sse
pav cno park rumi 2L1360 Trpm Cdk4 chico Seipin RNaseZ ND-42 sl p38b Cdk1 bark Hrs phyl vri Prp40 Vps13D upd2 2L3301 Tsc1 Pvr form3
qsm PolE1 Pten SERCA slif sNPF 2L4508 brat 2L2816 lqfR ifc Cds Tcs3 l(2)gl Hsc70-4 Lst8 smid polo vib Nf1 Ret pros COX5A btsz bs
2L3569 shn ft hd Orct2 2L1749 Akh RecQ4 Mcm3 rl eEF5 dia Smox sle Frl N

Phenotype: abnormal cell size
Phenotype that is any abnormality in the size of cells in a whole animal or in some specific organ, tissue or clone of cells compared to wild-type.
Identifier: FBcv:0000428
Synonyms: cell size defective
Parent terms: is a phenotype
Child terms with annotated genes: decreased cell size (141); increased cell size (66)
